Organism: Mus musculus
Source: Enrichr library MGI Mammalian Phenotype Level 4 2024
Set type: genes associated with a phenotype
Resource: http://www.informatics.jax.org/

Genes (101):
- Ache (acetylcholinesterase)
- Ankfn1 (ankyrin-repeat and fibronectin type III domain containing 1)
- Ap1g1 (adaptor protein complex AP-1, gamma 1 subunit)
- Arb2a (ARB2 cotranscriptional regulator A)
- Ass1 (argininosuccinate synthetase 1)
- Atg4b (autophagy related 4B, cysteine peptidase)
- Atp2b2 (ATPase, Ca++ transporting, plasma membrane 2)
- Atp6v0a4 (ATPase, H+ transporting, lysosomal V0 subunit A4)
- Axin1 (axin 1)
- Bdnf (brain derived neurotrophic factor)
- Bmp4 (bone morphogenetic protein 4)
- Cables1 (CDK5 and Abl enzyme substrate 1)
- Cachd1 (cache domain containing 1)
- Cacna1a (calcium channel, voltage-dependent, P/Q type, alpha 1A subunit)
- Cacnb4 (calcium channel, voltage-dependent, beta 4 subunit)
- Cacng2 (calcium channel, voltage-dependent, gamma subunit 2)
- Camk2a (calcium/calmodulin-dependent protein kinase II alpha)
- Cdh23 (cadherin related 23 (otocadherin))
- Celsr1 (cadherin, EGF LAG seven-pass G-type receptor 1)
- Cfh (complement component factor h)
- Chd7 (chromodomain helicase DNA binding protein 7)
- Clic5 (chloride intracellular channel 5)
- Cntn1 (contactin 1)
- Dnajb9 (DnaJ heat shock protein family (Hsp40) member B9)
- Efnb2 (ephrin B2)
- Elmod1 (ELMO/CED-12 domain containing 1)
- Ephb2 (Eph receptor B2)
- Ercc6 (excision repair cross-complementing rodent repair deficiency, complementation group 6)
- Espn (espin)
- Esrp1 (epithelial splicing regulatory protein 1)
- Eya1 (EYA transcriptional coactivator and phosphatase 1)
- Fgf3 (fibroblast growth factor 3)
- Foxa2 (forkhead box A2)
- Foxi1 (forkhead box I1)
- Gabrb3 (GABRB3, gamma-aminobutyric acid type A receptor subunit beta 3)
- Gfi1 (growth factor independent 1 transcription repressor)
- Gpr88 (G-protein coupled receptor 88)
- Grxcr1 (glutaredoxin, cysteine rich 1)
- Hmx2 (H6 homeobox 2)
- Hmx3 (H6 homeobox 3)
- Igf2bp1 (insulin-like growth factor 2 mRNA binding protein 1)
- Jag1 (jagged 1)
- Kcne1 (potassium voltage-gated channel, Isk-related subfamily, member 1)
- Kcnq1 (potassium voltage-gated channel, subfamily Q, member 1)
- Lhfpl5 (lipoma HMGIC fusion partner-like 5)
- Tbx1 (T-box 1)
- Lmx1a (LIM homeobox transcription factor 1 alpha)
- Lrig3 (leucine-rich repeats and immunoglobulin-like domains 3)
- Mafb (MAF bZIP transcription factor B)
- Map6 (microtubule-associated protein 6)
- Mcoln3 (mucolipin 3)
- Mctp1 (multiple C2 domains, transmembrane 1)
- Mir145a (microRNA 145a)
- Mir96 (microRNA 96)
- Myo15a (myosin XVA)
- Myo5a (myosin VA)
- Myo6 (myosin VI)
- Myo7a (myosin VIIA)
- Napa (N-ethylmaleimide sensitive fusion protein attachment protein alpha)
- Ndufs4 (NADH:ubiquinone oxidoreductase core subunit S4)
- Neurod1 (neurogenic differentiation 1)
- Neurod2 (neurogenic differentiation 2)
- Nfe2l2 (nuclear factor, erythroid derived 2, like 2)
- Nipbl (NIPBL cohesin loading factor)
- Nox3 (NADPH oxidase 3)
- Noxo1 (NADPH oxidase organizer 1)
- Otc (ornithine transcarbamylase)
- Otog (otogelin)
- Otx1 (orthodenticle homeobox 1)
- Pcdh15 (protocadherin 15)
- Phex (phosphate regulating endopeptidase homolog, X-linked)
- Pou3f4 (POU domain, class 3, transcription factor 4)
- Pou4f3 (POU domain, class 4, transcription factor 3)
- Rad23b (RAD23 homolog B, nucleotide excision repair protein)
- Rdh10 (retinol dehydrogenase 10 (all-trans))
- Scn1a (sodium channel, voltage-gated, type I, alpha)
- Sgsh (N-sulfoglucosamine sulfohydrolase (sulfamidase))
- Shank3 (SH3 and multiple ankyrin repeat domains 3)
- Six1 (sine oculis-related homeobox 1)
- Slc12a2 (solute carrier family 12, member 2)
- Slc25a13 (solute carrier family 25 (mitochondrial carrier, adenine nucleotide translocator), member 13)
- Slc26a4 (solute carrier family 26, member 4)
- Snai2 (snail family zinc finger 2)
- Sobp (sine oculis binding protein)
- Sod2 (superoxide dismutase 2, mitochondrial)
- Sox2 (SRY (sex determining region Y)-box 2)
- Sox9 (SRY (sex determining region Y)-box 9)
- Srrm4 (serine/arginine repetitive matrix 4)
- Tbx10 (T-box 10)
- Tcf20 (transcription factor 20)
- Tcirg1 (T cell, immune regulator 1, ATPase, H+ transporting, lysosomal V0 protein A3)
- THUMPD3-AS1
- TP63
- Tshr (thyroid stimulating hormone receptor)
- Ush1c (USH1 protein network component harmonin)
- Ush1g (USH1 protein network component sans)
- Usp18 (ubiquitin specific peptidase 18)
- Wfs1 (wolframin ER transmembrane glycoprotein)
- Whrn (whirlin)
- Zeb1 (zinc finger E-box binding homeobox 1)
- Zpld1 (zona pellucida like domain containing 1)

Gene set: Circling MP:0001394
